Organism: Mus musculus
Source: Rat Genome Database disease ontology annotations
Evidence codes: IAGP association of genotype and phenotype; ISO sequence orthology

Genes annotated directly (1):
- Fgf23 (fibroblast growth factor 23): IAGP from MouseDO; ISO from CTD; ISO from OMIM; 3 more

Disease: autosomal dominant hypophosphatemic rickets
A rickets characterized by low levels of serum phosphate and elevated levels of ALP and phosphaturia and that has material basis in autosomal dominant inheritance.
Identifier: DOID:0050948
Synonyms: ADHR; autosomal dominant hypophosphatemia; hypophosphatemic rickets, dominant; vitamin D-resistant rickets, autosomal dominant
Parent terms: is a autosomal dominant disease; is a Familial Hypophosphatemic Rickets
